# POU4F2 (POU class 4 homeobox 2)

Organism: Homo sapiens
Source: ChEA3 tissue library, lymphatic
Content: genes co-expressed with the factor in samples of this tissue

Co-expressed genes (300):
NEUROD4 LUZP4 DYNLL1P1 REXO1L6P ATOH1 YPEL5P3 RP11-272P10.3 VN1R69P CUL4AP1 FAM166AP2 AKIRIN1P1 C2orf69P3 GRXCR1 RP11-447H19.2 SAGE2P UNCX RP11-321E2.7 UBE2V1P11 RP3-481A17.1 CTC-575C13.4 RP11-551G24.3 AL356806.3 SOD2P1 RP11-321E2.9 AC004022.8
OR4C13 AL357140.1 AC136352.2 MTND5P8 CRIPTOP2 RP11-321E2.8 MTND1P35 RP11-713C19.2 ZNF859P RP11-311D14.1 SOX1 SALL3 SGO1P1 OR4D9 HMGB1P46 XPOTP1 PAICSP4 AK4P6 OR7C1 AC104131.1 AC092568.1 RP11-552O4.2 CCER2 ADAM24P C18orf63
RP1-136J15.5 OSBPL9P2 RPL18AP15 KCTD9P3 RP11-568G20.2 RP11-25J3.2 MTCO1P21 RP1-203P18.1 SHC1P1 RP5-837M10.1 USH2A AP000361.2 KCNJ18 CBLL2 GAPDHP24 VTI1BP4 CEACAMP11 CICP9 RAX RP11-249L21.4 EZH2P1 ZNF479 CLK2P1 RP11-560B16.5 KCND2
IRX2 CDK5R2 AC009948.7 RAC1P4 RP6-159A1.2 PTTG3P RP11-65E22.2 SKA2P1 RPS3AP39 BARHL1 FAM90A17 SEZ6L ZNF536 SHISAL2B RP11-234A1.1 TFAP2B RP11-656G20.1 POU1F1 BCRP7 SLC31A1P1 HNRNPH1P3 SNRPD2P1 RP11-666O2.4 SPMAP2 KRT18P20
CTC-441N14.4 MTND3P22 ACTL6B CELF3 ELOA3BP KCNMB3P1 PSAPL1 RP4-792G4.3 RP11-697H10.1 DNAJB3P AC016734.2 THAP12P1 BRAFP1 SLITRK1 RBFOX1 ZMAT4 DUX4L32 RP11-20I20.1 RP11-301G23.1 SINHCAFP2 LRTM2 SPATA46 MTCO3P43 YWHAEP5 NACA2
TMEM25 RP11-211A18.2 CHCHD2P6 PRDX1P1 PCDH8 ESRRG MSI1 RP13-638C3.6 RP4-614C10.1 RP1-4G17.5 ASIC4 TCP10L3 HEPACAM2 RP13-492C18.2 RP11-160C18.2 POLR3DP1 AC005477.1 FDPSP2 ADAM11 TPI1P1 PKIB PANX3 PCDHB18P ISL1 SSX9P
HNRNPCP6 EIF4BP2 RPS3AP34 CEACAMP10 TTLL8 ELAVL3 HMGB1P11 ZIM2 CD164L2 RP1-99E18.2 USH1G KLHL10 BCO1 RP1-179P9.3 INSM1 CHST9 RP11-475E11.9 PCNPP5 SLC13A1 SYT8 PSG6 BEST2 SEMA3E SLC47A2 PBOV1
KRT36 AQP10 YWHAZP4 RP11-101E3.5 CNPY1 SLC8A2 CYCSP48 RP11-240E2.2 PCLO CYP2D8P LDHAL6FP RCOR2 AHCYP4 FCN2 LMOD2 RPS2P48 RPL7P11 TMEM253 SPHAR CRHR2 TAC3 IGFBPL1 PHB1P5 RP11-404F10.6 RP11-529F4.1
AC021106.1 YBX1P1 MC2R MTATP6P26 NANOGP1 RP11-79L9.2 DBF4P1 CFAP61 DPY19L2P1 ATRNL1 NPM1P35 HMGN2P3 FEM1A ZNF676 DPP10 ELAVL4 NRXN1 POU5F1P4 YWHAZP2 ATP2B3 MSH4 NOTUM GRM8 RRM2P3 STK32A
PTPRQ CNTNAP5 RGS8 ATF4P3 NHLH1 SPDYE7P KCNQ2 CHEK2P2 RP11-488L18.1 SHC3 ALLC RP11-886H22.1 C12orf56 AC104057.1 PSG9 SERINC4 DPPA4 RP11-369K16.1 CCDC187 ZPR1P1 KLF2P4 DLX4 REPS1 TMEM215 KCNH6
AC234582.1 SPATA2P1 TTL MYO15A SRRM3 ACRV1 PSG1 RPH3A ACAN HTR1F RP11-360O19.5 POU3F2 HNRNPA1P15 ADGRA1 PDIA2 CCNL1 AC145141.1 TUBB8 KCNH7 NUFIP1P1 TMEM240 PCDHB12 SSXP10 CAVIN4 UNC79
SMIM18 VWC2 RP11-522B15.6 RP11-110J1.2 RP11-20I23.1 AC000095.9 DACH1 TUBAP2 ASB11 MYT1L SPTBN4 CPNE6 TRIM45 HINT3 COL22A1 PCSK2 CLEC18C H4C12 TEKT2 SCML2 KCNB2 MTCO1P22 ADCYAP1 CELSR2 LINC03042
